# extracellular matrix structural constituent

Organism: Bos taurus
Source: Gene Ontology annotations
Aspect: molecular function
Evidence codes: IBA biological aspect of ancestor; IEA electronic annotation; NAS non-traceable author statement

The action of a molecule that contributes to the structural integrity of the extracellular matrix.

Genes annotated directly (3):
- DPT (dermatopontin): enables, IBA; IEA
- LAMA1 (laminin subunit alpha 1): enables, IBA; IEA
- TECTA (tectorin alpha): enables, IBA; IEA

Genes annotated directly: enables, IEA (23):
- COL11A1 (collagen type XI alpha 1 chain)
- COL11A2 (collagen type XI alpha 2 chain)
- COL1A1 (collagen type I alpha 1 chain)
- COL1A2 (collagen type I alpha 2 chain)
- COL24A1 (collagen type XXIV alpha 1 chain)
- COL27A1 (collagen type XXVII alpha 1 chain)
- COL2A1 (collagen type II alpha 1 chain)
- COL3A1 (collagen type III alpha 1 chain)
- COL4A1 (collagen type IV alpha 1 chain)
- COL4A2 (collagen type IV alpha 2 chain)
- COL4A3 (collagen type IV alpha 3 chain)
- COL4A4 (collagen type IV alpha 4 chain)
- COL4A5 (collagen type IV alpha 5 chain)
- COL4A6 (collagen type IV alpha 6 chain)
- COL5A1 (collagen type V alpha 1 chain)
- COL5A2 (collagen type V alpha 2 chain)
- COL5A3 (collagen type V alpha 3 chain)
- ELN (elastin)
- FBLN1 (fibulin 1)
- LAMB1 (laminin subunit beta 1)
- LAMC1 (laminin subunit gamma 1)
- PXDN (peroxidasin)
- TECTB (tectorin beta)

Genes annotated directly: enables, IBA (10):
A0A3Q1M2T0, COMP, FBN1, FBN2, OTOG, SSPO, THBS1, THBS2, THBS4, VWF

Complexes and other annotated entities (10):
- Collagen type IV trimer variant 1: enables, NAS PMID:29853175
- Collagen type V trimer variant 3: enables, NAS PMID:29853175
- Collagen type V trimer variant 2: enables, NAS PMID:29853175
- Matrilin-1 - Matrilin-3 complex: enables, NAS PMID:10660556
- Tenascin-X complex: enables, NAS PMID:10469149
- Collagen type I trimer: enables, NAS PMID:29853175
- Collagen type XI trimer variant 1: enables, NAS PMID:17876790
- Collagen type V trimer variant 1: enables, NAS PMID:37158802
- Collagen type III trimer: enables, NAS PMID:29853175
- Matrilin-1 complex: enables, NAS PMID:10397755

Further genes annotated to more specific terms (16):
- AMBN (ameloblastin)
- AMELX (amelogenin, X-linked)
- AMELY (amelogenin, Y-linked)
- COL10A1 (collagen type X alpha 1 chain)
- COL17A1 (collagen type XVII alpha 1 chain)
- COL18A1 (collagen type XVIII alpha 1 chain)
- COL23A1 (collagen type XXIII alpha 1 chain)
- COL8A2 (collagen type VIII alpha 2 chain)
- COL9A2 (collagen type IX alpha 2 chain)
- EMILIN1 (elastin microfibril interfacer 1)
- ENAM (enamelin)
- HAPLN4 (hyaluronan and proteoglycan link protein 4)
- LAMB2 (laminin, beta 2 (laminin S))
- ZP2 (zona pellucida glycoprotein 2)
- ZP3 (zona pellucida glycoprotein 3)
- ZP4 (zona pellucida glycoprotein 4)

Identifier: GO:0005201
Parent terms: is a structural molecule activity
Child terms with annotated genes: extracellular matrix structural constituent conferring tensile strength (15); extracellular matrix structural constituent conferring compression resistance (4); extracellular matrix constituent conferring elasticity (2); structural constituent of egg coat (3); structural constituent of synapse-associated extracellular matrix (2)
